Organism: Mus musculus
Source: miEAA, GO Annotations indirect mature

microRNAs (88):
mmu-let-7a-5p mmu-let-7b-5p mmu-let-7c-5p mmu-let-7d-5p mmu-let-7e-5p mmu-let-7f-5p mmu-let-7g-5p mmu-let-7i-5p mmu-miR-1195 mmu-miR-1199-5p mmu-miR-136-5p mmu-miR-139-5p mmu-miR-146a-5p mmu-miR-146b-5p mmu-miR-148a-3p mmu-miR-148b-3p mmu-miR-149-5p mmu-miR-152-3p mmu-miR-15a-5p mmu-miR-181a-5p mmu-miR-1843b-5p mmu-miR-185-5p mmu-miR-1894-3p mmu-miR-1897-5p mmu-miR-190a-5p
mmu-miR-1955-5p mmu-miR-1961 mmu-miR-19b-3p mmu-miR-204-5p mmu-miR-223-3p mmu-miR-24-3p mmu-miR-26a-5p mmu-miR-290a-5p mmu-miR-292a-5p mmu-miR-298-5p mmu-miR-301b-3p mmu-miR-3057-5p mmu-miR-3065-5p mmu-miR-3071-5p mmu-miR-3074-2-3p mmu-miR-3082-5p mmu-miR-3087-3p mmu-miR-3089-5p mmu-miR-3090-3p mmu-miR-30e-5p mmu-miR-3108-5p mmu-miR-3110-5p mmu-miR-324-3p mmu-miR-329-3p mmu-miR-340-5p
mmu-miR-344d-3p mmu-miR-344e-3p mmu-miR-3473a mmu-miR-3473c mmu-miR-34b-5p mmu-miR-350-3p mmu-miR-362-3p mmu-miR-369-3p mmu-miR-374b-5p mmu-miR-382-5p mmu-miR-410-3p mmu-miR-425-5p mmu-miR-466f-3p mmu-miR-466i-3p mmu-miR-466l-3p mmu-miR-466q mmu-miR-467f mmu-miR-5125 mmu-miR-5135 mmu-miR-539-5p mmu-miR-541-5p mmu-miR-665-3p mmu-miR-669b-5p mmu-miR-669c-3p mmu-miR-687
mmu-miR-694 mmu-miR-7018-3p mmu-miR-7023-3p mmu-miR-7068-3p mmu-miR-709 mmu-miR-758-3p mmu-miR-759 mmu-miR-764-3p mmu-miR-7b-5p mmu-miR-804 mmu-miR-882 mmu-miR-9-5p mmu-miR-98-5p

microRNA set: glutamate receptor binding (GO:0035254)
